# PD227223

Organism: Homo sapiens
Source: Probes & Drugs

Targets (4):
- F2 (coagulation factor II, thrombin): biochemical pActivity 5.53
- MAPK1 (mitogen-activated protein kinase 1): biochemical pActivity 5.4
- RORC (RAR related orphan receptor C): biochemical pActivity 4.45
- TSHR (thyroid stimulating hormone receptor): biochemical pActivity 4.9
